GO term: zona pellucida receptor complex
Species: Sus scrofa
Database: Gene Ontology annotations
Description: A multisubunit complex comprising the chaperonin-containing T-complex and several other components involved in mediating sperm-oocyte Interaction.
Identifier: GO:0002199
Parent terms: is a protein-containing complex
Aspect: cellular component
Evidence codes: IBA biological aspect of ancestor; IEA electronic annotation

Genes annotated directly (1):
- ZPBP (zona pellucida binding protein): part of, IBA

Genes annotated directly: part of, IEA (4):
CCT3 CCT4 CCT8 TCP1
